GO term: negative regulation of T cell costimulation
Species: Rattus norvegicus
Database: Gene Ontology annotations
Description: Any process that stops, prevents or reduces the frequency, rate or extent of T cell costimulation.
Identifier: GO:2000524
Synonyms: negative regulation of T cell co-stimulation; negative regulation of T lymphocyte costimulation; negative regulation of T-cell co-stimulation; negative regulation of T-cell costimulation; negative regulation of T-lymphocyte costimulation
Parent terms: is a negative regulation of immune system process; is a regulation of T cell costimulation
Regulates: negatively regulates T cell costimulation
Child terms with annotated genes: negative regulation of CD4-positive, alpha-beta T cell costimulation (1)
Aspect: biological process
Evidence codes: ISO sequence orthology

Genes annotated directly (1):
- Lilrb4 (leukocyte immunoglobulin like receptor B4): involved in, ISO

Further genes annotated to more specific terms (1):
Cd160
